SETMELANOTIDE
Homo sapiens, DGIdb

Targets (7):
- MC4R (melanocortin 4 receptor): agonist; ChEMBL, GuideToPharmacology, TTD
- POMC (proopiomelanocortin): PharmGKB
- PCSK1 (proprotein convertase subtilisin/kexin type 1): PharmGKB
- MC5R (melanocortin 5 receptor): agonist; GuideToPharmacology
- MC1R (melanocortin 1 receptor): agonist; GuideToPharmacology
- LEPR (leptin receptor): PharmGKB
- MC3R (melanocortin 3 receptor): agonist; GuideToPharmacology
